Organism: Homo sapiens
Source: Enrichr library GO Biological Process 2026
Set type: genes annotated to a Gene Ontology biological process
Resource: http://www.geneontology.org/

Genes (13):
PPARGC1A, ETFDH, ETFA, SLC25A51, HCCS, NDUFA5, UQCRFS1, NDUFS4, MT-CO1, MT-CO2, ETFB, SDHB, SDHA

Gene list: Respiratory Electron Transport Chain (GO:0022904)
